# PMC5189935-pmed.1002201.s013.xlsx-HR HER2- Deletion-17P13 2 1 ERBB2

Organism: Homo sapiens
Source: Enrichr library Rummagene kinases
Set type: gene sets mined from supplementary tables of open-access papers
Resource: https://rummagene.com/

Genes (12):
TRPV3, OR1E1, OR3A3, ASPA, OR1A2, OR1D4, SPATA22, OR1E3, OR1A1, OR3A1, OR1D5, OR1D2

Study: PMC5189935
